Organism: Homo sapiens
Source: Enrichr library Orphanet Augmented 2021
Set type: genes associated with a disease
Resource: http://www.orphadata.org/

Genes (101):
AC093642, ARPC1B, ARPC5, ASB8, ATG4A, ATP6V0E1, ATP6V1E1, BCL7B, BLOC1S3, C22orf39, C9orf78, CALCOCO2, CCNDBP1, CHRAC1, CHURC1, CIDECP1, CIRSR, CKLF, COMT, CREG1, CTBS, DAZAP2, DEDD, EIF1, EMC3,
GABARAP, GABARAPL2, GSTK1, IL10RB, IRAK4, ISY1, LAMTOR1, LIMS1, MAP1LC3B, MAX, MFSD1, MIF4GD, MLX, MOB3A, MR1, MYL12A, NKIRAS2, ORAI1, OST4, OSTF1, POLR3GL, POP4, PPP1R11, PRR13, PSMF1,
PSTPIP2, PTP4A2, PTPN18, RAB27A, RAB7A, RAB8A, RABIF, RAP1A, RAP1B, RGS10, RHOG, RMC1, RPL23AP87, RRAGC, RSU1, RTF2, SCAMP2, SCNM1, SDHAF2, SH3BGRL3, SMDT1, SNAP23, SNAP29, SNRNP35, SNX3,
SP2, STMP1, SUPT4H1, SYF2, TAF12, TANGO2, TAOK3, TBC1D20, TCTA, TMBIM4, TMEM140, TMEM179B, TMEM50A, TOX4, TPM3, TPP1, TXN2, UBE2B, UBE2F, UBE2J1, UBE2L3, UFD1, VCF1, WASF2, WASHC3,
WHAMM

Gene list: CEDNIK syndrome ORPHA:66631
